Organism: Homo sapiens
Source: Enrichr
Each entry lists proteins that physically interact with the named protein or belong to its complex.

DCTN6, ACTR1B, DCTN3, DCTN2, DCTN5, DCTN4, ACTR1A (ACTR10)
POLR1H, POLR1B, POLR1D, POLR2E, POLR2F (POLR2H)
DPYSL3, VSNL1, H2BC13, NCALD, STX1B, SYN1, SNCB (CNTN1)
NAPB, HPCA, MAPT, DPYSL3, VSNL1, STX1B, SYN1, SNCB (SNAP91)
DPYSL2, HPCA, MAPT, VSNL1, STX1B, SYN1, SNCB (DPYSL3)
GINS2, GINS3, GINS1, TIMELESS, TIPIN, WDHD1 (GINS4)
MZT2A, NME7, TUBGCP2, TUBGCP6, TUBGCP4, MZT1 (TUBGCP3)
MZT2A, TUBGCP2, NME7, TUBGCP3, TUBGCP6, TUBGCP4, MZT1 (TUBGCP5)
HNRNPM, DDX46, SRSF5, PRPF40A, SRSF11 (ENSG00000146963)
RBM39, DDX46, PPIG, SRSF4, PRPF40A, SRSF6, SRSF11, PNN (ACIN1)
PRP4K, SRSF4, SRSF6, SRSF7, SRRM2 (LUC7L)
AKAP13, AKAP1, AKAP14, AKAP7, PRKX, PALM2AKAP2 (PRKAR2B)
ZNF770, IMP3, GPKOW, DDX10, GZF1 (BUD13)
TPM2, CFL2, MYO5B, TWF1, CORO1C (ARHGAP11A)
ALDH5A1, CORO2A, TIA1, MYO5C, MYO5A, MYO5B, TWF1, CORO1C (CFL2)
ACTR1B, DCTN3, DCTN2, DCTN5, DCTN4 (ACTR1A)
SEC24B, SEC13, IVD, PKP3, SEC31A (SEC23A)
TRAPPC2L, TRAPPC4, TRAPPC1, TRAPPC8, TRAPPC5, TRAPPC11, TRAPPC12 (TRAPPC3)
NAPB, PPP3R1, HPCA, MAPT, STX1B (SYN1)
NAPB, PPP3R1, HPCA, MAPT, STX1B, SYN1 (SNCB)
HNRNPM, IK, USP39, SRSF5, PRPF40A, SRSF11 (DDX5)
PRPF8, SF3A3, DDX5, IWS1, PRPF40A, SRSF11 (CDC73)
RBM39, DDX46, PPIG, IWS1, SRSF5, SRSF6, SRSF11 (PRPF4B)
RBM39, SRSF5, SRSF6, SRSF7, SRRM2 (SRSF3)
AFTPH, HEATR5B, AP1G2, SYNRG, AP1AR, AP1M2 (AP1S2)
MED23, MED14, MED17, MED12L, MED29 (CDK19)
MED13, CDK19, MED23, MED14, MED25, MED17, MED12L, MED29 (MED27)
ABLIM1, MYO5C, NEXN, MYO5A, MYO5B, COBL, CORO1C (TWF1)
SEC23B, SEC24B, CRTC2, BTBD3, TNK2, SACK1A, SEC24D (SEC24C)
SLC30A6, GOLGA2, BTBD3, BLZF1, SACK1B (USO1)
RNF2, RYBP, PCGF5, CBX4, YAF2 (RING1)
ATP6V1G1, ATP6V1A, ATP6V1G2, MAGEA2, ATP6V1F, ATP6V1E2, ATP6V1B2 (ATP6V1C2)
RPLP0, EEF1G, H1-4, FAU, RPL23A, RPS15A, RPS23, H1-3 (ENSG00000184779)
SND1, RPS8, DDX47, RPL10, RPL13, TSR1 (NPM3)
RPS4X, NPM1, RPL10, RPL9, RPS25 (RPL29)
GATAD1, MORF4L1, PHF12, EMSY, KDM5A (SIN3B)
INTS12, AHCTF1, INTS6, INTS5, INTS11 (INTS4)
INTS12, INTS4, INTS6, INTS5, INTS11 (INTS9)
MORF4L1, MORF4L2, VPS72, MEAF6, ACTR6, JAZF1, BRD8 (MBTD1)
ATP5MG, ATP5F1A, ATP5ME, ATP5PB, ATP5PO (ATP5H)

Collection: huMAP
